Organism: Mus musculus
Source: Mouse Genome Informatics, Mammalian Phenotype annotations of single-gene genotypes
Further genes annotated only to more specific terms: 3015

Genes whose perturbation gives this phenotype (2):
- Pdk1 (pyruvate dehydrogenase kinase, isoenzyme 1): Pdk1<tm1a(EUCOMM)Hmgu>/Pdk1<tm1a(EUCOMM)Hmgu> PMID:33773101; Pdk1<tm1b(EUCOMM)Hmgu>/Pdk1<tm1b(EUCOMM)Hmgu> PMID:33773101
- Tmem161b (transmembrane protein 161B): Tmem161b<em1Jgg>/Tmem161b<em3Jgg> PMID:36669109; Tmem161b<em2Jgg>/Tmem161b<em3Jgg> PMID:36669109

Phenotype: skeleton phenotype
the observable morphological and physiological characteristics of the bone, cartilage, teeth, tendons, ligaments and other associated tissues of the bony framework ot the body of a mammalian organism that are manifested through development and lifespan
Identifier: MP:0005390
Parent terms: is a mammalian phenotype
Child terms with annotated genes: abnormal skeleton physiology (644); abnormal skeleton morphology (2904)
